GO term: positive regulation of antigen processing and presentation of peptide antigen via MHC class II
Species: Sus scrofa
Database: Gene Ontology annotations
Description: Any process that activates or increases the frequency, rate, or extent of antigen processing and presentation of peptide antigen via MHC class II.
Identifier: GO:0002588
Synonyms: positive regulation of peptide antigen processing and presentation via MHC class II; up regulation of antigen processing and presentation of peptide antigen via MHC class II; up-regulation of antigen processing and presentation of peptide antigen via MHC class II; upregulation of antigen processing and presentation of peptide antigen via MHC class II
Parent terms: is a positive regulation of antigen processing and presentation of peptide or polysaccharide antigen via MHC class II; is a positive regulation of antigen processing and presentation of peptide antigen; is a regulation of antigen processing and presentation of peptide antigen via MHC class II
Regulates: positively regulates antigen processing and presentation of peptide antigen via MHC class II
Aspect: biological process
Evidence codes: IEA electronic annotation

Genes annotated directly (1):
- TREM2 (triggering receptor expressed on myeloid cells 2): involved in, IEA
